Organism: Mus musculus
Source: MSigDB 2026.2.Mm, Mammalian Phenotype Ontology

Members (242):
1600014C10Rik, 2500002B13Rik, Aars1, Aass, Abcg2, Abl1, Acad8, Acadvl, Acsm3, Adgrg6, Afg3l2, Ak2, Ano5, Atp5if1, Atpaf1, AU040320, Bcl2l13, Bcl2l2, Bcs1l, Bdkrb2, Bmi1, Bpnt1, Bud23, Cacna1a, Cacna1s,
Capn3, Cav2, Cbl, Cd44, Cdk5rap1, Cert1, Cfap119, Chchd10, Chchd2, Chdh, Cisd2, Cisd3, Clpp, Cluh, Cmpk2, Cmtm3, Col6a3, Col8a2, Coq7, Cox14, Cryba1, Cst6, Ctf1, Ctns, Cxadr,
Cyp11a1, Dap3, Des, Dguok, Dhtkd1, Dnajc11, Dnm1l, Dnm2, Dst, Ecsit, Epg5, Erp44, Esrra, Esrrg, Fah, Fbxl4, Fbxo24, Fdxr, Fxn, Gdap1, Gfer, Ghitm, Gpx4, Grid2, Gstz1,
Gt(ROSA)26Sor, Hacd2, Hadha, Hat1, Hdac2, Hexim1, Hey2, Hgsnat, Hint2, Hmgcl, Hoxa11os, Hprt1, Hspd1, Htra2, Ido1, Immt, Ins2, Iqgap2, Kcnd3, Kif5b, Klc2, Klhl31, Lactb, Lamp2, Lancl1,
Ldhb, Lep, Lmod2, Lonp1, Lrrc46, Lrrk2, Mecr, Med30, Mettl15, Mettl3, Mff, Mfn1, Mfn2, Mgme1, Micu1, Micu2, Mir503hg, Mmut, Morn2, Mpv17, Mrpl22, Mrpl3, Mrpl44, Mrps12, Mrps18c,
Mrps22, Mrs2, Mrtfa, Mss51, mt-Nd6, mt-Rnr2, mt-Tl1, Mterf2, Mtfmt, Mtm1, Mto1, Muc2, Ncoa3, Ncoa5, Ndufa13, Ndufs4, Ndufs6, Noa1, Npc1, Npl, Nrf1, Oma1, Opa1, Opa3, Orai1,
Ostn, Parl, Pdss2, Pex1, Pex11a, Pex11b, Pex13, Pfn3, Pgam5, Pink1, Pisd, Pla2g3, Pla2g6, Pld6, Pnpla2, Polg, Polg2, Pou4f3, Ppa1, Ppara, Pparg, Ppargc1a, Ppargc1b, Pptc7, Prickle3,
Prkg1, Prkn, Prss55, Ptcd1, Ptcd2, Pten, Pus1, Pvalb, Qprt, Rab7, Rangrf, Rgn, Rhot1, Rnaseh1, Rtn3, Ryr1, Ryr2, Septin4, Serac1, Sesn2, Slc13a5, Slc1a4, Slc25a46, Slc25a48, Slc26a8,
Slc8a1, Slirp, Snph, Sod1, Sod2, Spef2, Spem2, Stim1, Stmn2, Sucla2, Taldo1, Tbc1d21, Tecrl, Tex44, Tfam, Them4, Them5, Timm8a1, Tk2, Tlr2, Tmem135, Tmem70, Tmprss12, Top1mt, Tppp2,
Trap1, Trp53, Trp53inp1, Tulp2, Twnk, Tyk2, Ubiad1, Ulk1, Vcl, Vcp, Vdac3, Vegfa, Vps13a, Vps35, Wdr81, Zfp516, Zfy2

Gene set: MP_ABNORMAL_MITOCHONDRIAL_MORPHOLOGY
any structural anomaly of the semiautonomous, self replicating organelles that occur in varying numbers, shapes, and sizes in the cytoplasm of virtually all eukaryotic cells; mitochondria are notably the site of tissue respiration
Exact source: MP:0006035
